Organism: Gallus gallus
Source: Gene Ontology annotations
Aspect: molecular function
Evidence codes: IEA electronic annotation; ISS sequence or structural similarity

Genes annotated directly (1):
- SGF29 (SAGA complex associated factor 29): enables, ISS

Genes annotated directly: enables, IEA (4):
MSH6, MTF2, PHF19, ZMYND11

GO term: histone H3K36me3 reader activity
A histone reader that recognizes a histone H3 trimethylated at lysine 36.
Identifier: GO:0140003
Parent terms: is a histone H3 reader activity
